# SLIK (SAGA-like) complex

Organism: Candida parapsilosis CDC317
Source: Gene Ontology annotations
Aspect: cellular component
Evidence codes: IEA electronic annotation

A SAGA-type histone acetyltransferase complex that contains a smaller form of Spt7 (lacking the SPT8 binding region) than the fungal SAGA complex, and consequently lacks Spt8. The complex is involved in the yeast retrograde response pathway, which is important for gene expression changes during mitochondrial dysfunction.

Genes annotated directly (1):
- CPAR2_808600 (uncharacterized protein): part of, IEA

Identifier: GO:0046695
Synonyms: SAGA (alt) complex; SALSA complex; SLIK/SALSA complex
Parent terms: is a SAGA-type complex
